chemical compound accumulation: decreased (D-fructose 1,6-bisphosphate)
Saccharomyces cerevisiae S288C, Saccharomyces Genome Database phenotype annotations

Parent terms: is a chemical compound accumulation: decreased

Genes whose perturbation gives this phenotype (2):
- PFK1 (6-phosphofructokinase subunit alpha): null, classical genetics PMID:2965996
- PFK2 (6-phosphofructokinase subunit beta): null, classical genetics PMID:2965996
